# AKR1A1

Organism: Homo sapiens
Source: miEAA, miRTarBase mature

microRNAs (14):
- hsa-let-7b-5p
- hsa-miR-1207-5p
- hsa-miR-1286
- hsa-miR-1468-5p
- hsa-miR-186-5p
- hsa-miR-34a-5p
- hsa-miR-3688-5p
- hsa-miR-4474-3p
- hsa-miR-4736
- hsa-miR-4763-3p
- hsa-miR-6861-3p
- hsa-miR-7108-5p
- hsa-miR-7150
- hsa-miR-891a-3p
